microRNA set: COL6A3
Species: Homo sapiens
Database: miEAA, miRTarBase mature

microRNAs (1):
hsa-miR-29b-3p
